Factor: RBM17 (RNA binding motif protein 17)
Species: Homo sapiens
Database: GTRD 20.06
Method: at least one ChIP-seq meta-cluster of the factor in the promoter, -1000 to +100 bp from the transcription start site

Bound genes (9):
MIR1538, AVL9, NFAT5, NCBP3, BX284668.6, KMT2A, NSFL1C, ENSG00000272438, RABEP1
